GO term: malic enzyme activity
Species: Escherichia coli K-12
Database: Gene Ontology annotations
Description: Catalysis of the oxidative decarboxylation of malate with the concomitant production of pyruvate.
Identifier: GO:0004470
Parent terms: is a malate dehydrogenase activity
Child terms with annotated genes: malate dehydrogenase (decarboxylating) (NAD+) activity (1); malate dehydrogenase (decarboxylating) (NADP+) activity (1)
Aspect: molecular function
Evidence codes: IEA electronic annotation

Genes annotated directly (2):
- maeB (malate dehydrogenase (oxaloacetate-decarboxylating) (NADP(+))): enables, IEA
- maeA (malate dehydrogenase (oxaloacetate-decarboxylating)): enables, IEA
